# PLCD3-OT1

Organism: Homo sapiens
Source: LncTarD

Positively regulated targets (1):
- PLCD3 (phospholipase C delta 3): Cataract, ceRNA(miR-224-5p), cell viability(+);cell proliferation(+);apoptosis process(-); PMID 31725166
